heart valve disease
Rattus norvegicus, Alliance of Genome Resources disease annotations

A heart disease involving one or more of the four valves of the heart (the aortic and mitral valves on the left and the pulmonary and tricuspid valves on the right).

Identifier: DOID:4079
Synonyms: heart valve diseases; Valvular Heart Disease; Valvular Heart Diseases
Parent terms: is a heart disease
Child terms with annotated genes: tricuspid valve disease (2); rheumatic heart disease (33); pulmonary valve disease (34); mitral valve disease (25); aortic valve disease (209); Heart Valve Prolapse (21); Cardiac Valvular Dysplasia (3)
Evidence codes: IDA direct assay; IEA electronic annotation

Associated genes (9):
- Mmp2 (matrix metallopeptidase 2): marker via orthology, IEA based on MMP2 (Hsa)
- Mmp9 (matrix metallopeptidase 9): marker via orthology, IEA based on MMP9 (Hsa)
- Col1a2 (collagen type I alpha 2 chain): implicated via orthology, IEA based on COL1A2 (Hsa)
- Lrp5 (LDL receptor related protein 5): marker via orthology, IEA based on LRP5 (Hsa)
- Galnt1 (polypeptide N-acetylgalactosaminyltransferase 1): implicated via orthology, IEA based on Galnt1 (Mmu)
- Htr2b (5-hydroxytryptamine receptor 2B): implicated, IDA PMID:19346455
- Tnf (tumor necrosis factor): implicated via orthology, IEA based on Tnf (Mmu)
- Ace (angiotensin I converting enzyme): implicated via orthology, IEA based on ACE (Hsa)
- Nodal (nodal growth differentiation factor): implicated via orthology, IEA based on NODAL (Hsa)

Further genes annotated to more specific terms (285):
Acad9 Ace2 Acta1 Acta2 Actb Actbl2 Actc1 Actg1 Actg1l1 Adamts19 Adgrl4 Adm Adrb1 Agt Ahr Alpk3 Ankrd1 Apob Bambi Bax Baz1b Bcl2 Becn1 Bmp10 Bmpr1a
Braf Bud23 Cacna1c Cacnb2 Calm3 Capn2 Casp3 Casq2 Cav1 Cav3 Ccn2 Cd209a Cd209al1 Cd209al3 Cd209c Cd209d Cd209e Cd209el1 Cd36 Cd40lg Cfc1 Cited2 Clip2 Cma1 Coa5
Coa6 Col1a1 Col3a1 Corin Cox15 Cox6b1 Cox6b2 Cs Csrp3 Ctf1 Cts7 Cts7l1 Cts7l2 Cts8 Cts8l1 Ctsj Ctsl Ctsll3 Ctsm Ctsml1 Ctsq Ctsql1 Ctsr Cyp1a1 Cyp1b1
Cyp2e1 Cyp4f4 Cyp4f5 Dchs1 Des Dlg4 Dnah5 Dnajc30 Dnmt1 Dsp Dzip1 Edn1 Egfr Egr1 Eif4h Elac2 Eln Eno3 Enpp1 Ephx2 Esr2 Exoc5 Fads2 Fbn1 Fgf8
Fhl1 Fhod3 Fkbp6 Flna Flnc Flt4 Fnip1 Fto Fzd3 Fzd9 Gapdh Gata4 Gata5 Gata6 Gja1 Gja5 Gsn Gtf2i Gtf2ird1 Gtpbp3 H2-m10.6l Hey2 Hira Hmox1 Hras
Hrasl1 Hspd1 Hspd1l1 Icam1 Ift88 Igf1 Igf1r Igfbp7 Ighe Il10 Il6 Inhba Invs Jag1 Jarid2 Jph2 Klhl24 Klhl41 Kras Lamp2 Lat2 Lef1 Lgals3 Limk1 Limk2
Lmna LOC102552318 LOC120101567 LOC120103152 Lox Lztr1 Map1lc3a Map3k7 Mbl2 Meis2 Mgp Mir155 Mir210 Mir451a Mks1 Mmp1 Mmp1b Mthfd1 Mthfr Mtpn Mybpc3 Myh13 Myh15 Myh3 Myh4
Myh6 Myh7 Myh7b Myl10 Myl11 Myl2 Myl3 Myl7 Myl9 Myo6 Myoz2 Mypn Ncf1 Ndufs2 Nexn Nf1 Nfatc1 Nkx2-5 Nmnat2 Nop2 Nos3 Notch1 Nppa Nppb Nppc
Nras Nrp1 Nsun5 Ntf3 Ogt Orai1 Orai2 Orai3 Pepd Phc1 Pkd1 Plau Pld1 Pld2 Pln Popdc1 Ppp3cb Prkag2 Pth Ptpn1 Ptpn11 Raf1 Rbpj Rcc1l Retn
Rfc2 Rfc5 Robo4 RT1-A1 RT1-A2 RT1-B RT1-Ba RT1-Bb RT1-CE1 RT1-CE11 RT1-CE14 RT1-CE16 RT1-CE2 RT1-Db1 RT1-Db2 RT1-M10-ps4 RT1-M2 RT1-S3 Sco1 Sdhd Sele Sh3pxd2b Slc25a31 Slc25a4 Slc25a5
Slc25a5-ps11 Slc25a5-ps9 Smad6 Snai1 Socs1 Sos1 Sp7 Src Stim1 Stim2 Tbx1 Tbx20 Tcap Timp2 Tnfrsf11b Tnnc1 Tnni3 Tnnt2 Tpm1 Trim63 Trmt5 Tshr Ttn Twist1 Tymp
Ucn Vcam1 Vcl Vdr Vwf Wdr1 Xirp1 Zeb1 Zeb2 Zfpm2
